microRNA set: positive regulation of immune system process (GO:0002684)
Species: Mus musculus
Database: miEAA, GO Annotations indirect mature

microRNAs (9):
- mmu-miR-181c-5p
- mmu-miR-1298-5p
- mmu-miR-181d-5p
- mmu-miR-324-3p
- mmu-miR-3473c
- mmu-miR-181a-5p
- mmu-miR-664-3p
- mmu-miR-136-5p
- mmu-miR-181b-5p
